Organism: Homo sapiens
Source: miEAA, miRPathDB Reactome mature

microRNAs (6):
- hsa-miR-143-3p
- hsa-miR-29a-3p
- hsa-miR-29b-1-5p
- hsa-miR-29b-3p
- hsa-miR-29c-3p
- hsa-miR-767-5p

microRNA set: Collagen chain trimerization
